Disease: pontocerebellar hypoplasia, type 11
Species: Homo sapiens
Database: GenCC gene-disease validity submissions
Identifier: MONDO:0054669

Genes (1):
- TBC1D23 (TBC1 domain family member 23): strong (autosomal recessive, PanelApp Australia) PMID:28823706 PMID:28823707; definitive (autosomal recessive, G2P) PMID:28823706 PMID:28823707
